Organism: Homo sapiens
Source: Harmonizome dataset GO Biological Process Annotations 2023
Set type: biological process
Association: gene-biological process associations from curated gene annotations
Measurement: association by literature curation

Genes (44):
ADIPOR1 BBS4 ROCK2 LDLR FGFR4 C1QTNF2 CNDP1 NCOA2 TM6SF2 PPARD RNF213 TREM2 VPS35 PSAPL1 GBA1 RUBCNL CERS2 MACROH2A1 PPARA PSAP INS PM20D2 PLCG2 ANGPTL8 SERPINA3
SIRT6 ID2 PPARG EDF1 NR1D1 LACTB ABCA7 APOE ADGRF1 ADGRF5 SSH1 ZFP69 HNF4A OPA3 NR1D2 GPS2 IRS2 PLPP1 TIPE3

Gene list: regulation of primary metabolic process
Any process that modulates the frequency, rate or extent of the chemical reactions and pathways within a cell or an organism involving those compounds formed as a part of the normal anabolic and catabolic processes. These processes take place in most, if not all, cells of the organism. (Gene Ontology, GO_0080090)
Link: http://amigo.geneontology.org/amigo/term/GO_0080090
